lysine decarboxylase activity
Pseudomonas aeruginosa PAO1, Gene Ontology annotations

Catalysis of the reaction: L-lysine + H+ = cadaverine + CO2.

Identifier: GO:0008923
Parent terms: is a carboxy-lyase activity
Aspect: molecular function
Evidence codes: EXP inferred from experiment; IEA electronic annotation

Genes annotated directly (1):
- ldcA (lysine-specific pyridoxal 5'-phosphate-dependent carboxylase LdcA): enables, EXP PMID:20833801; IEA
